Organism: Mus musculus
Source: Enrichr library MGI Mammalian Phenotype Level 4 2024
Set type: genes associated with a phenotype
Resource: http://www.informatics.jax.org/

Genes (14):
- Cd320 (CD320 antigen)
- Kdg4 (alpha-ketoglutarate dehydrogenase subunit 4)
- Rd3 (retinal degeneration 3)
- Cyb561d2 (cytochrome b-561 domain containing 2)
- Erg (ETS transcription factor)
- Il12rb1 (interleukin 12 receptor, beta 1)
- Prg2 (proteoglycan 2, bone marrow)
- Lep (leptin)
- Galntl5 (UDP-N-acetyl-alpha-D-galactosamine:polypeptide N-acetylgalactosaminyltransferase-like 5)
- Slc44a1 (solute carrier family 44, member 1)
- Lemd2 (LEM domain containing 2)
- Nudt5 (nudix hydrolase 5)
- Brd4 (bromodomain containing 4)
- Nr1d1 (nuclear receptor subfamily 1, group D, member 1)

Gene set: Abnormal Eye Posterior Chamber Depth MP:0011959
